Osteoblast, Aorta
Mus musculus, CellMarker 2.0

Cell Ontology: CL:0000062
Papers: Environment-Sensing Aryl Hydrocarbon Receptor Inhibits the Chondrogenic Fate of Modulated Smooth Muscle Cells in Atherosclerotic Lesions. Circulation 2020 (PMID 32441123)
Tissue: Aorta
Condition: normal

Marker genes (2):
- Alpl (alkaline phosphatase, liver/bone/kidney): experiment (PMID 32441123)
- Col2a1 (collagen, type II, alpha 1): experiment (PMID 32441123)
